iModulon: Fnr-2 iModulon
Species: Escherichia coli K-12 MG1655
Database: iModulonDB, dataset precise1k
Regulator: Fnr
Function: Transition from aerobic to anaerobic growth; global control of anaerobiosis
Category: Uncharacterized
Overlap with the known regulon: precision 32%, recall 7%
Method: independent component analysis of an RNA expression compendium
Expression variance explained: 0.95%

Member genes:
- yqiD (b4756): protein YqiD [Function unknown]
- yaaJ (b0007): putative transporter YaaJ [Amino acid transport and metabolism]
- iprA (b0375): putative DNA-binding transcriptional regulator IprA [Transcription]
- dcuC (b0621): anaerobic C4-dicarboxylate transporter DcuC [Inorganic ion transport and metabolism]
- abrB (b0715): putative regulator [Function unknown]
- ybiY (b0824): putative pyruvate formate-lyase activating enzyme YbiY [Post-translational modification, protein turnover,and chaperones]
- fsaA (b0825): fructose-6-phosphate aldolase 1 [Carbohydrate transport and metabolism]
- yliI (b0837): aldose sugar dehydrogenase YliI [Carbohydrate transport and metabolism]
- hcr (b0872): NADH oxidoreductase [Energy production and conversion]
- hcp (b0873): protein S-nitrosylase [Energy production and conversion]
- dmsA (b0894): dimethyl sulfoxide reductase subunit A [Energy production and conversion]
- ycbJ (b0919): putative phosphotransferase YcbJ [Function unknown]
- wrbA (b1004): NAD(P)H:quinone oxidoreductase [Function unknown]
- ycfP (b1108): UPF0227 protein YcfP [Function unknown]
- ndh (b1109): NADH:quinone oxidoreductase II [Energy production and conversion]
- fnr (b1334): DNA-binding transcriptional dual regulator FNR [Transcription]
- uspF (b1376): nucleotide binding filament protein [Signal transduction mechanisms]
- ydfZ (b1541): putative selenoprotein YdfZ [Function unknown]
- ynfE (b1587): putative selenate reductase YnfE [Energy production and conversion]
- ynfK (b1593): putative dethiobiotin synthetase [Coenzyme transport and metabolism]
- tqsA (b1601): autoinducer 2 exporter [Signal transduction mechanisms]
- cnu (b1625): H-NS- and StpA-binding protein [Transcription]
- ydhV (b1673): putative oxidoreductase [Energy production and conversion]
- ydhY (b1674): putative 4Fe-4S ferredoxin-type protein [Energy production and conversion]
- ydjX (b1750): DedA family protein YdjX [Function unknown]
- yecH (b1906): DUF2492 domain-containing protein YecH [Function unknown]
- yehC (b2110): putative fimbrial chaperone YehC [Cell motility]
- glpA (b2241): anaerobic glycerol-3-phosphate dehydrogenase subunit A [Energy production and conversion]
- yfbS (b2292): putative transporter YfbS [Inorganic ion transport and metabolism]
- yfcC (b2298): putative transporter YfcC [Function unknown]
- aegA (b2468): putative oxidoreductase Fe-S subunit AegA [Energy production and conversion]
- grcA (b2579): stress-induced alternate pyruvate formate-lyase subunit [Function unknown]
- srlR (b2707): DNA-binding transcriptional repressor SrlR [Transcription]
- hypA (b2726): hydrogenase 3 nickel incorporation protein HypA [Function unknown]
- hypB (b2727): hydrogenase isoenzymes nickel incorporation protein HypB [Transcription]
- hypC (b2728): hydrogenase 3 maturation protein HypC [Post-translational modification, protein turnover,and chaperones]
- ygcN (b2766): putative oxidoreductase with FAD/NAD(P)-binding domain [Energy production and conversion]
- mocA (b2877): molybdenum cofactor cytidylyltransferase [Function unknown]
- yqgA (b2966): DUF554 domain-containing protein YqgA [Function unknown]
- hybO (b2997): hydrogenase 2 small subunit [Energy production and conversion]
- ttdR (b3060): DNA-binding transcriptional activator Dan [Transcription]
- yhbT (b3157): SCP2 domain-containing protein YhbT [Lipid transport and metabolism]
- yhbU (b3158): putative peptidase YhbU [Post-translational modification, protein turnover,and chaperones]
- yhcC (b3211): radical SAM family oxidoreductase YhcC [Function unknown]
- feoA (b3408): ferrous iron transport protein A [Inorganic ion transport and metabolism]
- feoB (b3409): Fe(2(+)) transporter FeoB [Inorganic ion transport and metabolism]
- ysaA (b3573): putative electron transport protein YsaA [Energy production and conversion]
- yidF (b3674): uncharacterized protein YidF [Transcription]
- ravA (b3746): regulatory ATPase RavA [Function unknown]
- gldA (b3945): L-1,2-propanediol dehydrogenase/glycerol dehydrogenase [Energy production and conversion]
- nrfA (b4070): cytochrome c552 nitrite reductase [Energy production and conversion]
- dcuB (b4123): anaerobic C4-dicarboxylate transporter DcuB [Function unknown]
- ghoS (b4128): antitoxin of the GhoTS toxin-antitoxin system
- aspA (b4139): aspartate ammonia-lyase [Amino acid transport and metabolism]
- frdA (b4154): fumarate reductase flavoprotein subunit [Energy production and conversion]
- mdtM (b4337): multidrug efflux pump/bile salt:H(+) antiporter/Na(+):H(+) antiporter/K(+):H(+) antiporter [Inorganic ion transport and metabolism]
- yjjP (b4364): putative succinate exporter YjjP [Function unknown]
- yjjI (b4380): DUF3029 domain-containing protein YjjI [Nucleotide transport and metabolism]
- blr (b4409): beta-lactam resistance protein
- cydX (b4515): cytochrome bd-I ubiquinol oxidase subunit CydX [Function unknown]
- ghoT (b4559): toxin of the GhoTS toxin-antitoxin system [Function unknown]
- mntS (b4705): small protein MntS
